Organism: Homo sapiens
Source: Harmonizome dataset Pathway Commons Protein-Protein Interactions
Set type: interacting protein
Association: protein-protein associations from low-throughput or high-throughput protein-protein interaction data
Measurement: association by data aggregation

Genes (100):
- CALM1 (calmodulin 1)
- CAMK2A (calcium/calmodulin dependent protein kinase II alpha)
- CBL (Cbl proto-oncogene)
- CCR7 (C-C motif chemokine receptor 7)
- CD247 (CD247 molecule)
- CD274 (CD274 molecule)
- CD28 (CD28 molecule)
- CD38 (CD38 molecule)
- CD3D (CD3 delta subunit of T-cell receptor complex)
- CD3G (CD3 gamma subunit of T-cell receptor complex)
- CD4 (CD4 molecule)
- CD79B (CD79b molecule)
- CD80 (CD80 molecule)
- CD86 (CD86 molecule)
- CSK (C-terminal Src kinase)
- CSNK1A1 (casein kinase 1 alpha 1)
- DBNL (drebrin like)
- EPS8 (EGFR pathway substrate 8, signaling adaptor)
- EPS8L1 (EPS8 signaling adaptor L1)
- EPS8L2 (EPS8 signaling adaptor L2)
- EPS8L3 (EPS8 signaling adaptor L3)
- FKBP1A (FKBP prolyl isomerase 1A)
- FYB1 (FYN binding protein 1)
- FYN (FYN proto-oncogene, Src family tyrosine kinase)
- GNAI1 (G protein subunit alpha i1)
- GNAI2 (G protein subunit alpha i2)
- GNAI3 (G protein subunit alpha i3)
- GNAO1 (G protein subunit alpha o1)
- GNAZ (G protein subunit alpha z)
- GNB1 (G protein subunit beta 1)
- GNG2 (G protein subunit gamma 2)
- GRAP2 (GRB2 related adaptor protein 2)
- HLA-DPA1 (major histocompatibility complex, class II, DP alpha 1)
- HLA-DPB1 (major histocompatibility complex, class II, DP beta 1)
- HLA-DQA1 (major histocompatibility complex, class II, DQ alpha 1)
- HLA-DQA2 (major histocompatibility complex, class II, DQ alpha 2)
- HLA-DQB1 (major histocompatibility complex, class II, DQ beta 1)
- HLA-DQB2 (major histocompatibility complex, class II, DQ beta 2)
- HLA-DRA (major histocompatibility complex, class II, DR alpha)
- HLA-DRB1 (major histocompatibility complex, class II, DR beta 1)
- HLA-DRB3 (major histocompatibility complex, class II, DR beta 3)
- HLA-DRB4 (major histocompatibility complex, class II, DR beta 4)
- HLA-DRB5 (major histocompatibility complex, class II, DR beta 5)
- IL2 (interleukin 2)
- IL2RA (interleukin 2 receptor subunit alpha)
- IL2RB (interleukin 2 receptor subunit beta)
- IL2RG (interleukin 2 receptor subunit gamma)
- ITK (IL2 inducible T cell kinase)
- JAK3 (Janus kinase 3)
- JUN (Jun proto-oncogene, AP-1 transcription factor subunit)
- LAG3 (lymphocyte activating 3)
- LAT (linker for activation of T cells)
- LCK (LCK proto-oncogene, Src family tyrosine kinase)
- LCP2 (lymphocyte cytosolic protein 2)
- MAP4K1 (mitogen-activated protein kinase kinase kinase kinase 1)
- MAPK1 (mitogen-activated protein kinase 1)
- MAPK3 (mitogen-activated protein kinase 3)
- NCK1 (NCK adaptor protein 1)
- NCK2 (NCK adaptor protein 2)
- NFATC2 (nuclear factor of activated T cells 2)
- NFATC3 (nuclear factor of activated T cells 3)
- NOS3 (nitric oxide synthase 3)
- NUCLEOLIN (nucleolin multifunctional protein)
- PAG1 (phosphoprotein membrane anchor with glycosphingolipid microdomains 1)
- PDCD1 (programmed cell death 1)
- PDCD1LG2 (programmed cell death 1 ligand 2)
- PIK3R1 (phosphoinositide-3-kinase regulatory subunit 1)
- PIK3R2 (phosphoinositide-3-kinase regulatory subunit 2)
- PLCG1 (phospholipase C gamma 1)
- POLR1G (RNA polymerase I subunit G)
- PPP3CB (protein phosphatase 3 catalytic subunit beta)
- PRKCA (protein kinase C alpha)
- PRKCB (protein kinase C beta)
- PRKCD (protein kinase C delta)
- PRKCG (protein kinase C gamma)
- PRKCQ (protein kinase C theta)
- PTK2 (protein tyrosine kinase 2)
- PTK2B (protein tyrosine kinase 2 beta)
- PTPN11 (protein tyrosine phosphatase non-receptor type 11)
- PTPN22 (protein tyrosine phosphatase non-receptor type 22)
- PTPN6 (protein tyrosine phosphatase non-receptor type 6)
- PTPRC (protein tyrosine phosphatase receptor type C)
- RASGRP2 (RAS guanyl releasing protein 2)
- RGS1 (regulator of G protein signaling 1)
- SHC1 (SHC adaptor protein 1)
- SNTA1 (syntrophin alpha 1)
- SPHK1 (sphingosine kinase 1)
- SYK (spleen associated tyrosine kinase)
- TOP2B (DNA topoisomerase II beta)
- TRA (T cell receptor alpha locus)
- TRAC (T cell receptor alpha constant)
- TRAT1 (T cell receptor associated transmembrane adaptor 1)
- TRB (T cell receptor beta locus)
- TRBC1 (T cell receptor beta constant 1)
- TRBV12-3 (T cell receptor beta variable 12-3)
- UBC (ubiquitin C)
- UNC119 (unc-119 lipid binding chaperone)
- VAV1 (vav guanine nucleotide exchange factor 1)
- VCP (valosin containing protein)
- ZAP70 (zeta chain of T cell receptor associated protein kinase 70)

Gene list: CD3E
CD3e molecule, epsilon (CD3-TCR complex). The protein encoded by this gene is the CD3-epsilon polypeptide, which together with CD3-gamma, -delta and -zeta, and the T-cell receptor alpha/beta and gamma/delta heterodimers, forms the T-cell receptor-CD3 complex. This complex plays an important role in coupling antigen recognition to several intracellular signal-transduction pathways. The genes encoding the epsilon, gamma and delta polypeptides are located in the same cluster on chromosome 11. The epsilon polypeptide plays an essential role in T-cell development. Defects in this gene cause immunodeficiency. This gene has also been linked to a susceptibility to type I diabetes in women. [provided by RefSeq, Jul 2008] (NCBI Entrez Gene Database, 916)
Link: http://www.ncbi.nlm.nih.gov/gene/916
